# Mild Encephalitis/Encephalopathy with Reversible Myelin Vacuolization

Organism: Homo sapiens
Source: Rat Genome Database disease ontology annotations
Evidence codes: IAGP association of genotype and phenotype

Genes annotated directly (1):
- MYRF (myelin regulatory factor): IAGP from ClinVar; IAGP from OMIM; IAGP from ClinVar PMID:25741868

Identifier: DOID:9003497
Synonyms: MERS; mild encephalitis/encephalopathy with reversible splenial lesion; MMERV
Parent terms: is a brain disease
